positive regulation of protein polymerization
Mus musculus, miEAA, miRPathDB GO Biological process mature

microRNAs (4):
mmu-miR-142a-5p, mmu-miR-186-5p, mmu-miR-1948-3p, mmu-miR-568
